GO term: cytotoxic T cell differentiation
Species: Bos taurus
Database: Gene Ontology annotations
Description: The process in which a relatively unspecialized T cell acquires specialized features of a cytotoxic T cell.
Identifier: GO:0045065
Synonyms: cytotoxic T lymphocyte selection; cytotoxic T-cell selection; cytotoxic T-lymphocyte selection
Parent terms: is a T cell differentiation
Aspect: biological process
Evidence codes: IBA biological aspect of ancestor

Genes annotated directly (1):
- CD8A (CD8 subunit alpha): involved in, IBA
